Relations of Homo sapiens LYNX1 in MSigDB transcription factor motif sets, through Pathway Commons

LYNX1 has its expression controlled by JUN; ZEB1.